Organism: Arabidopsis thaliana
Source: Gene Ontology annotations
Aspect: cellular component
Evidence codes: IEA electronic annotation

Genes annotated directly: located in, IEA (5):
AT2G16510, AVA-P1, AVA-P4, AVA-P2, VHA-C3

Further genes annotated to more specific terms (23):
- ALPHA-VPE (alpha-vacuolar processing enzyme)
- AT1G03890 (RmlC-like cupins superfamily protein)
- AT1G22670 (Protease-associated (PA) RING/U-box zinc finger family protein)
- AT1G35625 (RING/U-box superfamily protein)
- AT1G35630 (Protease-associated (PA) RING/U-box zinc finger family protein)
- AT1G71980 (Protease-associated (PA) RING/U-box zinc finger family protein)
- AT4G09560 (Protease-associated (PA) RING/U-box zinc finger family protein)
- BETA-VPE (beta vacuolar processing enzyme)
- CRA1 (RmlC-like cupins superfamily protein)
- CRU2 (cruciferin 2)
- CRU3 (cruciferin 3)
- DELTA-TIP (delta tonoplast integral protein)
- DELTA-VPE (delta vacuolar processing enzyme)
- GAMMA-TIP (gamma tonoplast intrinsic protein)
- GAMMA-VPE (gamma vacuolar processing enzyme)
- PAH1 (Lipin family protein)
- PAP85 (cupin family protein)
- PDIL1-1 (PDI-like 1-1)
- RMR1 (receptor homology region transmembrane domain ring H2 motif protein 1)
- SRC2 (soybean gene regulated by cold-2)
- TIP3;1 (Aquaporin-like superfamily protein)
- USPL1 (unknown seed protein like 1)
- VAP27-1 (vesicle associated protein)

GO term: storage vacuole
A vacuole that functions primarily in the storage of materials, including nutrients, pigments, waste products, and small molecules.
Identifier: GO:0000322
Parent terms: is a vacuole
Child terms with annotated genes: protein storage vacuole (23)
